GO0003682 chromatin binding
Mus musculus, miEAA, miRWalk GO mature

microRNAs (84):
- mmu-let-7b-5p
- mmu-mir-100
- mmu-miR-101a-3p
- mmu-miR-10b-5p
- mmu-miR-122-5p
- mmu-miR-124-3p
- mmu-miR-125b-5p
- mmu-miR-126a-3p
- mmu-miR-126a-5p
- mmu-miR-128-3p
- mmu-mir-132
- mmu-miR-132-3p
- mmu-miR-133a-3p
- mmu-miR-134-5p
- mmu-miR-135a-5p
- mmu-miR-135b-5p
- mmu-miR-136-5p
- mmu-mir-137
- mmu-miR-137-3p
- mmu-miR-140-5p
- mmu-miR-141-3p
- mmu-miR-142a-3p
- mmu-miR-145a-5p
- mmu-miR-146a-5p
- mmu-miR-149-5p
- mmu-miR-150-5p
- mmu-miR-155-5p
- mmu-miR-15a-5p
- mmu-miR-17-5p
- mmu-miR-181a-5p
- mmu-miR-18a-5p
- mmu-miR-190a-5p
- mmu-miR-19b-3p
- mmu-miR-1a-3p
- mmu-miR-200a-3p
- mmu-miR-200b-3p
- mmu-miR-200c-3p
- mmu-miR-203-3p
- mmu-miR-204-5p
- mmu-miR-205-5p
- mmu-miR-206-3p
- mmu-miR-210-3p
- mmu-miR-211-5p
- mmu-miR-214-3p
- mmu-miR-217-5p
- mmu-miR-218-5p
- mmu-miR-219a-5p
- mmu-miR-223-3p
- mmu-miR-23a-3p
- mmu-miR-23b-3p
- mmu-miR-24-3p
- mmu-miR-26a-5p
- mmu-miR-26b-5p
- mmu-miR-27a-3p
- mmu-miR-27b-3p
- mmu-miR-2861
- mmu-miR-296-5p
- mmu-miR-297a-5p
- mmu-miR-29a-3p
- mmu-miR-29b-3p
- mmu-miR-301b-3p
- mmu-miR-30c-5p
- mmu-miR-30e-5p
- mmu-miR-324-3p
- mmu-miR-338-3p
- mmu-miR-340-5p
- mmu-miR-34a-5p
- mmu-miR-34b-5p
- mmu-miR-34c-5p
- mmu-miR-362-5p
- mmu-miR-425-5p
- mmu-miR-429-3p
- mmu-miR-433-3p
- mmu-miR-451a
- mmu-miR-455-3p
- mmu-miR-468-3p
- mmu-miR-470-5p
- mmu-miR-503-5p
- mmu-miR-541-5p
- mmu-miR-758-3p
- mmu-miR-7b-5p
- mmu-miR-9-5p
- mmu-miR-92a-3p
- mmu-miR-96-5p
